Kinase: PAK3 (p21 (RAC1) activated kinase 3)
Organism: Homo sapiens
Source: KEA3, mentha library
Content: binding partners from mentha

Interacting proteins (12):
- ABCE1 (ATP binding cassette subfamily E member 1)
- ARHGEF7 (Rho guanine nucleotide exchange factor 7)
- CDC42 (cell division cycle 42)
- ITSN1 (intersectin 1)
- MAPK14 (mitogen-activated protein kinase 14)
- PAK3 (p21 (RAC1) activated kinase 3)
- PLK1 (polo like kinase 1)
- RAC1 (Rac family small GTPase 1)
- RHOJ (ras homolog family member J)
- SNCA (synuclein alpha)
- SNRNP27 (small nuclear ribonucleoprotein U4/U6.U5 subunit 27)
- STK4 (serine/threonine kinase 4)
